GO term: L-glutamate transmembrane transport
Species: Xenopus tropicalis
Database: Gene Ontology annotations
Description: The directed movement of L-glutamate across a membrane by means of some agent such as a transporter or a pore.
Identifier: GO:0015813
Parent terms: is a L-glutamate import; is a L-alpha-amino acid transmembrane transport
Child terms with annotated genes: L-glutamate import across plasma membrane (3)
Aspect: biological process
Evidence codes: IBA biological aspect of ancestor; IEA electronic annotation; ISS sequence or structural similarity

Genes annotated directly (3):
- slc17a7 (solute carrier family 17 (vesicular glutamate transporter), member 7): acts upstream of or within, ISS
- ttyh1 (tweety family member 1): acts upstream of or within, ISS
- ttyh2 (tweety family member 2): acts upstream of or within, ISS

Genes annotated directly: acts upstream of or within, IEA (4):
- LOC100496635 (excitatory amino acid transporter 2)
- slc1a2 (solute carrier family 1 member 2)
- slc1a3 (solute carrier family 1 member 3)
- slc7a11 (solute carrier family 7 member 11)

Genes annotated directly: acts upstream of or within, IEA | involved in, IBA (4):
- LOC100496215 (excitatory amino acid transporter 5)
- slc1a1 (solute carrier family 1 (neuronal/epithelial high affinity glutamate transporter, system Xag), member 1)
- slc1a7 (solute carrier family 1 (glutamate transporter), member 7)
- slc1a6 (solute carrier family 1 (high affinity aspartate/glutamate transporter), member 6)

Genes annotated directly: involved in, IBA (5):
slc25a18, slc1a4, slc25a22l, slc25a13, slc25a12
